Disease: familial temporal lobe epilepsy 7
Species: Xenopus tropicalis
Database: Alliance of Genome Resources disease annotations
Description: A temporal lobe epilepsy characterized by autosomal dominant inheritance of focal seizures with prominent auditory symptoms and that has material basis in heterozygous mutation in the RELN gene on chromosome 7q22.
Identifier: DOID:0060751
Synonyms: ETL7
Parent terms: is a autosomal dominant disease; is a temporal lobe epilepsy
Evidence codes: IEA electronic annotation

Associated genes (1):
- reln (reelin): implicated via orthology, IEA based on RELN (Hsa)
